# adipose tissue

Organism: Homo sapiens
Source: Harmonizome dataset GTEx Tissue Gene Expression Profiles
Set type: tissue
Association: gene-tissue associations by differential expression of gene across tissues
Measurement: gene expression by RNA-seq

Connective tissue in which fat is stored and which has the cells distended by droplets of fat. (BRENDA Tissue and Enzyme Source Ontology, BTO_0001487)

High expression (1108):
SCDP1, VEGFB, PNPLA2, EIF4EBP2, GHR, BTBD6, C19orf12, VKORC1L1, UVRAG, GPATCH11, UAP1, SCD, PEX19, NMT2, GFRAL, FZD4, CPM, AGPAT2, ITGB1BP1, AIFM2, FAM89A, LEP, KRTAP13-4, GPAM, SIK2,
HAUS2, PLIN4, GPX4, F13A1, PRKAR2B, TIMP4, GALNT15, OR7E13P, GPBAR1, ESYT1, ACVR1C, LHX6, TBC1D16, MIR1182, GYG2, RDH5, LIPE, STAT5A, SLC25A1, ACO1, ACLY, NMB, RBM3, RETSAT, PRXL2A,
LVRN, SEMA3G, WNT11, ITSN1, MTARC1, RNF125, RRAGC, PLIN1, APOLD1, SYNE3, BNIP3L, PPARG, FASN, ECHDC1, GGCT, SLC25A51, ACACB, SLC29A4, SHOX, CEACAMP1, HEBP2, SLC19A3, LGALS12, ABHD15, PRRT4,
KLF11, BCAP31, ELMOD3, CIDEC, ANGPTL4, DHDDS, SYCP1, SHOC2, PLXNA4, RHOQP1, SDE2, CD248, ITIH5, MOCS1, ADGRL4, SAR1A, MANEA, TRARG1, MAPK6P2, MMD, TNMD, SLC7A10, ADIPOQ-AS1, ADIPOQ, LPL,
KLF7-IT1, AQP7P3, VAMP3, PLAAT5, MARK2P9, MYCBP2-AS1, PLIN2, IQCH-AS1, CD34, FAM241A, AIDA, MEST, SLC66A1LP, GPR146, CPNE8, SPRY1, MYCBP2, MFAP3, COL25A1, FABP4, CD300LG, AQP7, DAOA, PEX11A, PSAT1P3,
HIPK3, ROCK2, BMP6, AGTR1, PPP2R5A, MDFIC, AQP7P1, LRRC8C, ASPH, PICALM, S1PR1, SSB, STOM, FOLR2, INHBB, MYO1C, CD209, CEP164P1, ABCD2, AOC2, DOCK11, PROCR, FBXO31, HMCES, ANGPTL2,
SPATA9, CIDEA, CRK, AQP7P2, PIK3R3, CD36, RELL1, PDE3B, FAM124B, PSMG2, GPD1, CYGB, MAN1A1, PLAAT3, USP33, CBLB, AVPR2, PIK3CA, MRPL15P1, RBP7, NTAN1, PKD1L2, SPAAR, RAB2A, SERINC3,
TESK1, ARHGEF15, NRIP1, ADH1B, KCTD12, CTIF, POLR2E, JAK1, VSX2, PTPRM, OR52N5, CEBPA, ZNF22, UBTFL6, EGFL6, PAICSP1, DEFB132, CCDC50, EHD4, MCTP1, LIPE-AS1, TXNIP, LINC00648, G0S2, PRXL2C,
DCUN1D3, FGF16, REDIC1, CYP26B1, APOL3, ARHGAP20, TUBB8P6, DEPP1, FRMD4A, C5orf58, SRPX2, RNU5B-3P, ATXN1L, EBF3, ZNF366, VWFP1, UBA2, GNAI1, RAP1B, AHCTF1P1, SPSB1, LINC00989, TGFBR2, ATP5MF-PTCD1, GPIHBP1,
CALCOCO2, BTNL9, AQP7P4, PSG3, MGLL, ACKR3, KLB, ALOX15, CHIAP3, VWF, INPP5K, CD93, NPM1P10, CSH1, PFKFB3, LIMA1, EBF1, CDKN2C, GRK3, THRSP, LNPEP, NANOS1, CNOT8, STS, CLEC3B,
CSH2, OR52N1, HMGN2P15, PRKAA1, TK2, TMEM135, PAK2, RAMP2-AS1, SNRK, GSN, GEMIN5, ANGPT2, IPO11, ZBED3, STEAP4, SASH1, MPTX1, DEDD, CAV1, AFAP1L1, TM4SF19-AS1, MMRN2, TBC1D15, LINC00545, ENY2,
NWD2, ELOVL5, PDGFB, PPP1R2P2, SEPTIN11, HMGN1P9, EDNRB, COL4A1, LINC02873, MEOX1, ATP23, YES1, TM4SF19, CERT1, SVEP1, EDN1, PGRMC2, ACR, DGAT2, KRT82, KRT28, CSN1S1, KRTAP16-1, KRT35, KRT27,
KRT85, PSG1, KRTAP24-1, KRTAP11-1, KRTAP1-3, KRTAP26-1, KRTAP3-3, KRTAP10-7, KRTAP10-3, KRTAP10-2, KRTAP10-1, DCD, KRTAP19-1, KRTAP19-5, KRTAP10-8, KRTAP10-5, KRTAP8-1, KRTAP9-9, ANKRD30A, KRTAP12-2, KRT71, KRT25, KRTAP10-9, KRTAP10-12, KRTAP10-11,
KRTAP10-10, ATP8A2P1, KRT26, KRTAP13-1, KRT75, KRTAP4-5, KPLCE, KRTAP9-4, KRTAP4-2, KRT33B, FABP9, SLC22A12, KRTAP4-7, KRTAP12-1, IL3RA, KRTAP4-12, PTENP1, KRTAP9-3, FSTL1, KRTAP3-1, KRTAP2-1, KRTAP2-2, KRTAP2-4, KRTAP9-8, KRT38,
VN1R53P, KRTAP17-1, AADACL3, KRTAP10-6, KRTAP9-7, CNTFR-AS1, PRR9, AGFG1, KRTAP4-4, OPN4, KRTAP4-6, VTI1B, PES1P2, F13B, LRRC32, KRTAP1-1, NEDD9, CALB2, C14orf180, KLF7, MTHFD1, AHCTF1, KRT83, KRTAP4-9, MSR1,
SSMEM1, IRX6, ZNF117, F9, KRTAP12-3, CDH5, SNORD118, LINC00968, NUB1, DPRX, RAMP2, ORMDL3, PSMD4P1, EIF2A, BNIP2, ADM, CYB5R3, CSAD, PCYOX1, PSMA2P1, DLC1, C1QTNF1, DDX21, LMX1A, DLL4,
XAGE3, ACKR1, DOC2B, CEACAMP5, DSE, KRTAP9-2, HMGB3P17, BAG5, TLN2, SLC15A5, MAPRE1P1, RPSAP52, PTCHD3, SNORA69, HSPD1P16, RPL39P5, ADH1A, LYG2, DISC1FP1, SLC7A6, SNRK-AS1, CLDN5, CEP57L1, CNN2P3, KRT74,
NR3C1, NFU1, ADAMTS12, ARHGEF7-IT1, NRP1, ABLIM3, FOXN2, SYN2, RBPJ, RASL10B, PPP2R1B, HNRNPA1P57, ADIRF, CAT, C1orf185, NOTCH4, YPEL2, KLF6, SDCBP, DCSTAMP, SH3D19, ANXA5, MYCT1, IL1R1, ALG9,
LCE2B, VSIG4, CMA1, WHAMMP3, OR9Q1, XRCC6P1, CTHRC1, GDI2, SESTD1, BAG4, TLL1, ATP8B4, MT1A, CLEC14A, PHLDA3, MIR4524B, MED4-AS1, NEURL2, COL15A1, SLC29A1, GLDN, MT1CP, FAM199X, PPP6C, ANO3,
ACER2, TNFRSF8, MEDAG, KRTAP9-6, PRKAG2-AS1, USP18, FEM1C, ABCA9, SOS1, AACS, CHMP1AP1, ABCB11, CRIM1, AKAP12, KRT223P, SLC35C1, FAM87B, PPP1R1A, GFOD1-AS1, APOL6, CKS1B, RBM28, FAM13A, PECR, MTIF3,
S100A13, PRG4, DIPK2B, BZW1P2, PLVAP, TIE1, MRAP, FLG2, GART, HTR1F, COX14, LAMC1, EGLN1, ASPNAT, PGAM1P2, RPL39P26, ZBED3-AS1, FEM1AP4, RHOQP2, PRR23E, FAM204A, AP1M1, SALL4P1, PTX3, ADAMTS5,
AMOTL2, GLUL, PGBP, RASA3, TIMP3, BARHL2, DDX19B, METTL5, FKBP9, MYLK-AS2, TCF4, FAM228A, NPM1P13, LYVE1, ADRB2, PRDX6, LILRB5, COPZ2, FADS3, KRTAP5-3, ABHD5, MAP1LC3C, USP24, CD151, TCP1,
ADGRF5, TRIM42, ZPR1, DUXAP4, SNX29, CSF1, C1QTNF9-AS1, FBLN2, ANGPTL5, HIVEP1, SHROOM4, CFD, ANKRD53, LIPA, ANGPTL7, UCP1, KRTAP4-11, SLIT3, DUXA, SLCO4A1, PC, F8, PPP1R15B, ALDH2, SPTBN1,
RFLNB, PDP2, LIMS1, GPR34, LCE1A, TNN, TRHDE-AS1, OR7E2P, ITLN1, FNDC3B, FCGR2C, CDC42EP4, RBMS1P1, FGF12-AS3, HSPA7, SH3KBP1, CCNY, ADAMTS18, HACD2, TCHH, RHOQ, PSMD8, GNS, SRPX, KDM7A,
CRIP1, PPP4R3B, FMO3, MAP1LC3B, NEK2P4, OR10Q1, SCN4A, MRTFB, TNIP1, SIM1, RBP4, PLEKHG1, MEOX2, EEPD1, PREX2, SH3GLB1, ANGPTL8, SNORA18, FFAR3, ABL2, SLC1A3, GSC, CENPL, ELOVL3, CILP,
CNR1, EYS, FLT1, AKR1C2, TEX26-AS1, PPIAP14, ACSL1, GGT5, HOXC12, EBF2, VAMP7, ADRA2A, PSG2, HEPACAM, CAPN11, EHD2, MS4A4A, CYP7A1, NEU2, LPP-AS2, SNX9, CDC27, STYX, KIF25, KCNIP2-AS1,
ANKRD20A12P, GABRE, LOXL2, OR10B1P, GARRE1, MYEOV, FPR3, KRT77, MBD2, PHLDB1, BOK, CLSTN2, ME1, ETS1, MMP27, PALMD, ZIC4-AS1, ABCA1, CALHM4, PFKFB1, PTPRG, TMEM132C, ANXA6, SEC14L1, AOC4P,
SEC11A, ANKRD12, SDCBPP3, BCAR3, PDK4, ADIPOR2, KRTAP4-8, SIGLEC1, RNA5SP494, KRT37, PSMA7, HNRNPA3P1, CALCRL, PCOLCE2, SPRY2, RHOQP3, OR7E94P, PP13004, FGF13-AS1, ADAMTS2, LOX, KCNAB1-AS2, ZIC4, ABCB5, SEPTIN2P1,
MRC1, EMC3, GBE1, PTEN, PDE2A, PLSCR4, FGD5, TEK, KIAA0040, BFAR, FAM180B, CYP19A1, HAS2-AS1, RWDD1, RNU5E-4P, MTND2P31, ACSM5, GPR180, DHFRP1, PCNPP3, CHCT1, PML, FAH, TSPAN14, CNTFR,
USP41P, EGFLAM, IL6ST, PNPLA3, CABLES1, SUCLA2, PTGER3, RNU5E-1, HNMT, CHSY3, KRT32, FBN1, DKK1, RABL3, RNY3P9, DCLK1, GPC3, AKR1C8, SEPTIN2, RRN3, CCDC85A, HTRA3, SLC17A7, LCE1B, PXDN,
MAP7D3, IGFBP3, PALM2AKAP2, EN1, GPX3, MTMR12, NPY5R, LBP, SLC19A4P, LCE2C, MGST1, ABCA6, ARHGAP29, EPB42, NSMCE2, GPR4, COQ10B, CAV2, DTX1, FGD5-AS1, CEP112, TSPY2, KRT33A, ROBO4, EPAS1,
UBE2D3P3, PKD1L1, KCNIP2, FKBP5, LINC00102, SP7, TMTC1, USHBP1, NUDCD1, PRRG1, KRTAP4-3, MFAP5, ADM5, FBXO4, CHIT1, RAMP3, ANO2, MRGPRX2, PLTP, EPS8, FNTAP1, FKBP1C, PMP22, PTPN12, FITM2,
MS4A6E, DTD2, KRT31, RASL11A, CFHR2, LCE1D, MUCL1, COMP, ITGB5, C9, SNX8, ADAP2, RECQL, BZW1, ASAP1, SOCS3, FCGR2B, SNX6, CYYR1, LINC00477, MBL2, CNTNAP3B, AKR1C5P, CRYBB1, NSMAF,
OSBPL8, PCDH19, NOVA1, AZI2, ARHGEF6, KLHL25, VIT, KRT39, CHIAP2, NAV1, GJA4, CDC42EP2, GPR42, ENPP2, CTSL, SOX17, HRCT1, TGFBR3, LHFPL6, NUAK1, HOXC13, CD163, DSCR10, CUTC, BPIFB4,
TACC1, IARS2, STX11, DMRT3, TPRG1-AS1, NEGR1, FGF12-AS2, CD99, ST6GALNAC6, LCE6A, ECPAS, ANO6, ADAMTS15, TRPC2, MAFB, EEF1A1P31, PYGL, SENCR, GFPT2, NID1, PROKR1, RPS3AP44, SLC35G2, STAB1, LRP1,
ACKR2, LOC100421166, MCAM, MARCHF2, PTPRB, SLC16A7, HMGB3P10, KCTD20, TRIM8, SLC2A3, SWAP70, RNASEH2CP1, ZNF800, RDH8, TMBIM1, MMP3, TCF15, TSNAX, MBNL1, FAM114A2, HAS1, INSIG1, LCE1F, BTD, TBX15,
APOA2, ATF4, UTP15, SNX3, EEF1A1P11, MAP2K1, ACOX1, DRAM2, KCNQ1-AS1, AKR1B1P7, FTH1P10, SPARC, SHCBP1L, MTURN, FGF8, ASS1P9, TAF5L, RNASE1, CDV3, GH2, AKR1C1, EAF1-AS1, ARHGAP42, C2CD2, RCL1,
FGFBP2, PAIP1, FBXL3, FFAR4, NCK1, PARD3B, AOC3, F2RL3, TAOK1, RRAS2, ACKR4, DNM1P34, NRN1, RPS7P6, HMGB3P8, WASHC4, SNORA1, HTRA4, KRT86, VPS26A, GNG11, LINC00705, KRT81, GLYAT, DPT,
PLXND1, RTN4, ADCY3, NR1H3, BARX1, HMGB1P27, LINC00645, SLC27A3, CLEC1A, FKBP1A, SPP2, RTN3P1, OR56B2, NOSTRIN, EXOC5, IL13RA1, TCF7L2, ECM2, PLSCR1, IL6, EEF1GP3, SLAMF9, CYP4Z1, MT1M, PPP3R1,
DOCK6, ATOSA, BZW1P1, FLYWCH1P1, CETP, SLC5A6, FNIP2, RNU12, DENND4C, ARHGEF7-AS1, CAPZA2, PDE4A, JAGN1, LRRN4, TRIM64EP, TMEM273, S100B, LORICRIN, RTN3, ST6GALNAC3, RNVU1-19, KRT8P6, FNIP1, GNAT3, TMED5,
BBS10, PCDH18, PKD1L1-AS1, MS4A7, THAP12P7, IFNAR1, PPFIA1, SPATA22, CLEC10A, RBFA, PTP4A2, ARMC8, POLN, MIR193A, ELAPOR2, NINJ2, PA2G4P1, CLEC4G, MAGI2-AS3, ADPRH, CEP68, POLR2L, OSTM1, DIRC1, PHF7,
OPTN, GYPC, FOXN3, STAT3, ACER3, ANGPT4, ZDHHC9, ITGA7, WDR43, ICAM2, NUP210P3, ATL3, FGF14-AS2, RNU1-22P, SAA1, KRT79, UHMK1, IL38, VENTX, SPRED2, THA1P, COL5A3, FHL5, PCGF6, ERG,
ARHGAP31, ADAM12, FGD4, BMX, MAOA, FAM110D, TMEM170B, ACTR3BP2, ANKRD20A17P, PEMT, ECHDC3, JAK2, ACSS2, KCNJ6-AS1, RPL17P1, MAML2, RHOA, OR52N3P, LAP3, CCNH, SETD9, RBMS2P1, QTMAN, OR1E1, KRTAP19-3,
WHAMMP2, CRBN, APOA5, ACSM2A, TLR4, ZNF670, FTH1P5, CLMAT3, TANK, SHE, RNA5SP483, BCL6B, KRTAP29-1, PDE1B, OSBPL1A, C20orf202, PRSS36, KBTBD2, KLHL31, IRS2, CALHM5, NEMP2, RBMS3, RPGR, PTPN11,
ACSM4, PSMC1P1, NIPSNAP3B, TIMM8AP1, TNS2, CD302, RPLP2, TNFRSF1B

Low expression (242):
SLC35G3, FAM227B, PRKACG, EEF1GP1, ATP5IF1, FBXO16, ROGDI, SSX2IP, STARD10, CHAT, DOK7, H2AC15, H3C6, RAI1-AS1, IGLV1-50, MRPL52, RPS24P17, PTPN20CP, RPS12P26, RPS4XP10, C9orf163, H2BC5, EMC9, GOT2, H2BC21,
ATP1B1, CDH4, BEX2, MIR1199, FKBP4, CTAGE10P, RITA1, RHBDF1P1, MRPL48, GSTO2, B4GALNT3, TIMM17B, TAS2R8, RNF43, H1-6, SLC25A41, OMA1, CNNM4, NRG1, LRFN2, SCT, PTPA, H2BC18, VWA7, OR1F1,
CBY3, KRT8P8, MRGPRX4, WFIKKN1, KRT8P37, PRSS54, RNA5SP187, NIPSNAP1, ACOT8, THOP1, TAS2R9, PKMP1, TEX28P1, SLC22A31, DNAJC3-DT, FAM169A, PDXP, PTGES2, MTND4P11, DCLRE1A, VN2R17P, KRT8P35, CDH9, FBRSL1, FDXR,
SBK1, TMEM177, MATCAP2, GRK1, SEMA4B, RIC3, VWDE, MAP3K9, H1-12P, OR2T4, MIR600HG, DANCR, TUBA4B, IFNLR1, UBE2Q2P2, ATG4D, UQCC2, IGHV3-38, SH3BP5L, KRT18P25, NR6A1, PGAM5, CACNA1D, CTU1, ANK3,
H4C5, FBXO2, ZNF710, SALL1P1, LENEP, LINC00501, FAM238C, LINC00614, TBX10, TSPOAP1, CA5BP1, PARS2, RAB3IP, SNX18P3, C1orf220, FHIP1A, RPS3AP40, MANEAL, FAM47A, MIB2, IFNA17, CEP85, DNTT, ASB16, SNAP47-AS1,
SEMA4D, LIN7B, MAGIX, ETV4, EMC10, GALR3, ARHGEF38-IT1, OR52I1, PGBD4, PPIL1, NPM2, ANKRD18A, DNAJC12, XK, H2AC8, DEUP1, SLC13A1, MIEF2, FAM220BP, OR10G9, OR6K6, GAS2, ATP4B, DIRAS3, OR8H3,
MSI2, AK4P6, CLDN25, SVIP, PPIAP16, OR6C70, OR6C65, LDLRAD1, CLDN12, SLC10A2, SLC44A5, CLUHP3, MACROH2A2, MIR1257, APEH, OR4F7P, MRPS17, SMG5, SIRT4, GPR61, FOXD4L1, ARMC3, KRT18P17, SPATA31C1, BRWD1-AS1,
PAXX, MC2R, GARIN5A, FBXO44, RAD54B, WDR97, TPRN, RAB15, SPINT2, SLC10A5, PGAP2, H2BC27P, CTAGE7P, YDJC, GLS2, AQP4-AS1, PFDN6, DDX11L2, OR2T11, FAM90A21P, C1ORF134, TNIK, MAMDC4, H3C4, OR51D1,
FGGY, LMTK3, ADGRV1, PATJ, OSTCP2, LMO7, SAMD12, APOO, MIR106B, RNF167, OR6M1, PRKCZ, B3GALT5-AS1, TMUB1, ATP5MC1, LHFPL1, GNRHR, TRAPPC12-AS1, ZNF692, MIR181A2HG, MPI, CATSPER3, COMMD5, RAP1GAP, SYNGR4,
PYCR1, ZNF444, CNKSR1, SCAND3, NUP62, CBLIF, ATP6V1G3, H2BC19P, CPLANE2, EGF, MZT2A, DSCAM-AS1, GNG7, DUSP28, SPATA2, DLEU1, ASCL5
